Factor: NKX2-1 (NK2 homeobox 1) (part 5 of 6)
Species: Homo sapiens
Database: GTRD 20.06
Method: at least one ChIP-seq meta-cluster of the factor in the promoter, -1000 to +100 bp from the transcription start site

Bound genes, continued:
NACA, NACA4P, NACC1, NADK, NADK2, NADSYN1, NAE1, NAGA, NAGK, NAGLU, NAGS, NAIF1, NALCN, NALF2, NAMPT, NAMPT-AS1, NANOS1, NANP, NANS, NAP1L1, NAP1L3, NAP1L4, NAP1L5P1, NAPA, NAPEPLD,
NAPG, NAPRT, NAPSA, NARF, NARF-AS2, NARS1, NARS2, NASP, NAT1, NAT10, NAT16, NAT9, NATD1, NAV2, NAV2-AS4, NAV2-AS5, NAV3, NAXD, NAXD-AS1, NBAS, NBDY, NBEA, NBEAL1, NBEAL2, NBN,
NBPF1, NBPF11, NBPF12, NBPF19, NBPF25P, NBPF3, NBR1, NBR2, NCALD, NCAM1, NCAM1-AS2, NCAPD2, NCAPG, NCAPG2, NCAPH, NCAPH2, NCBP1, NCBP2, NCBP2AS2, NCBP2L, NCBP3, NCDN, NCEH1, NCF2, NCF4-AS1,
NCK1, NCK1-DT, NCKAP5L, NCOA1, NCOA2, NCOA3, NCOA4, NCOA5, NCOA6, NCOA7, NCOR1, NCOR2, NCS1, NCSTN, NDC1, NDC80, NDE1, NDEL1, NDFIP2, NDFIP2-AS1, NDRG1, NDRG3, NDRG4, NDST1, NDST2,
NDST3, NDUFA10, NDUFA11, NDUFA12, NDUFA13, NDUFA2, NDUFA3, NDUFA3P6, NDUFA5, NDUFA6, NDUFA6-DT, NDUFA7, NDUFA8, NDUFA9, NDUFAB1, NDUFAF1, NDUFAF2, NDUFAF3, NDUFAF4, NDUFAF5, NDUFAF6, NDUFAF7, NDUFAF8, NDUFB2, NDUFB3,
NDUFB4, NDUFB5, NDUFB6, NDUFB7, NDUFB8, NDUFB8P1, NDUFB9, NDUFC1, NDUFC2, NDUFC2-KCTD14, NDUFS1, NDUFS2, NDUFS4, NDUFS7, NDUFS8, NDUFV1, NDUFV1-DT, NDUFV2, NDUFV2-AS1, NDUFV3, NEAT1, NEB, NEBL, NECAB3, NECAP1,
NECAP2, NECTIN1, NECTIN1-AS1, NECTIN2, NECTIN2P1, NECTIN3, NECTIN4, NEDD1, NEDD4, NEDD4L, NEDD8, NEDD8-MDP1, NEDD9, NEIL2, NEK1, NEK11, NEK2, NEK2-DT, NEK3, NEK4, NEK5, NEK6, NEK7, NEK8, NEK9,
NELFB, NELFCD, NELFE, NELL1, NELL1-AS1, NELL2, NEMF, NEMP1, NES, NET1, NETO2, NEU1, NEU3, NEURL1, NEURL1B, NEURL2, NEURL3, NEURL4, NEUROD2, NEXN, NEXN-AS1, NF1, NF2, NFATC1, NFATC2,
NFATC2IP, NFATC4, NFE2, NFE2L1, NFE2L1-DT, NFE2L2, NFE4, NFIA, NFIA-AS1, NFIB, NFIC, NFIX, NFKB1, NFKB2, NFKBIA, NFKBIB, NFKBIE, NFKBIL1, NFKBIZ, NFRKB, NFU1, NFX1, NFXL1, NFYA, NFYB,
NFYC, NGDN, NGEF, NGLY1, NGRN, NGRNP4, NHEJ1, NHERF2, NHLRC1, NHLRC2, NHLRC3, NHP2, NHS, NHSL1, NIBAN2, NIBAN3, NIF3L1, NIFK, NIFK-AS1, NIN, NINJ2, NINJ2-AS1, NINL, NIP7, NIPA1,
NIPA2, NIPAL1, NIPAL3, NIPBL, NIPSNAP1, NIPSNAP2, NIPSNAP3A, NISCH, NIT1, NIT2, NKAIN1, NKAIN2, NKAP, NKAPD1, NKAPP1, NKILA, NKIRAS1, NKIRAS2, NKTR, NKX2-1, NKX2-2, NKX2-8, NKX3-2, NLE1, NLGN1,
NLGN1-AS1, NLGN2, NLGN4X, NLK, NLN, NLRC5, NLRP1, NLRP14, NLRX1, NMB, NMD3, NME1, NME1-NME2, NME2, NME2P2, NME4, NME5, NME6, NME7, NME9, NMNAT1, NMNAT2, NMRAL1, NMT1, NMUR2,
NNT, NOA1, NOAZFP, NOB1, NOC3L, NOC4L, NOCT, NOD1, NODAL, NOL11, NOL12, NOL3, NOL4, NOL4L, NOL6, NOL7, NOL8, NOL9, NOLC1, NOMO1, NOP10, NOP14, NOP16, NOP53, NOP58,
NOPCHAP1, NORAD, NOS3, NOSIP, NOSTRIN, NOVA1, NOVA1-DT, NOX5, NOXA1, NPAS1, NPAS2, NPAS3, NPAS4, NPAT, NPC1, NPC2, NPDC1, NPHP1, NPHP3, NPHP3-ACAD11, NPHP4, NPHS1, NPIPB8, NPLOC4, NPM1,
NPM3, NPNT, NPPA, NPR1, NPRL3, NPTN, NPW, NPY, NQO1, NQO1-AS1, NQO1-DT, NQO2, NR0B2, NR1D1, NR1D2, NR1H2, NR1H3, NR2C1, NR2C2, NR2C2AP, NR2E3, NR2F1, NR2F1-AS1, NR2F2, NR3C1,
NR4A1, NR4A2, NR4A3, NR6A1, NRAL, NRAS, NRAV, NRBF2, NRBP1, NRCAM, NRDC, NRDE2, NREP, NRF1, NRG1, NRGN, NRIP1, NRIP3-DT, NRL, NRM, NRN1L, NRP1, NRP2, NRSN2, NRXN1,
NRXN2, NRXN3, NSA2, NSD3, NSFL1C, NSG2, NSL1, NSMAF, NSMCE1, NSMCE1-DT, NSMCE2, NSMCE4A, NSMF, NSRP1, NSUN3, NSUN4, NSUN6, NT5C, NT5C3A, NT5DC3, NT5E, NT5M, NTAN1, NTAN1P3, NTAQ1,
NTHL1, NTMT1, NTMT2, NTN3, NTN4, NTNG1, NTRAS, NUAK2, NUB1, NUBP1, NUBP2, NUBPL, NUCB1, NUCB1-AS1, NUCB2, NUCKS1, NUDC, NUDCD1, NUDCD2, NUDCD3, NUDT1, NUDT13, NUDT14, NUDT15, NUDT16,
NUDT16-DT, NUDT16L2P, NUDT17, NUDT19, NUDT2, NUDT21, NUDT22, NUDT3, NUDT4, NUDT5, NUDT6, NUDT9, NUF2, NUFIP2, NUMA1, NUP107, NUP133, NUP153, NUP155, NUP205, NUP210, NUP210L, NUP214, NUP35, NUP37,
NUP42, NUP43, NUP54, NUP58, NUP62, NUP85, NUP88, NUP93, NUP93-DT, NUP98, NUS1, NUSAP1, NUTM1, NUTM2A-AS1, NUTM2B-AS1, NVL, NWD1, NXF1, NXN, NXNL2, NXPE2, NXPH1, NXT1, NXT2, NYAP1,
NYAP2, NYNRIN, OARD1, OAS1, OAS3, OASL, OAT, OAZ1, OAZ2, OAZ3, OBSCN-AS1, OBSL1, OCA2, OCEL1, OCIAD1, OCIAD2, ODAD1, ODAD3, ODAD4, ODC1, ODF2L, ODF4, ODR4, OGA, OGDH,
OGFOD1, OGFOD2, OGFRL1, OGG1, OGT, OIP5, OIP5-AS1, OLA1, OLFM3, OLMALINC, OLR1, OMA1, ONECUT1, ONECUT2, OOEP, OPA1, OPA3, OPALIN, OPLAH, OPN3, OPTC, OPTN, OR10J2P, OR10J6P, OR11H5P,
OR13C2, OR2A5, OR2B11, OR2M5, OR4K11P, OR51C4P, OR7A5, OR7E14P, ORAI1, ORAI3, ORC1, ORC2, ORC3, ORC4, ORC5, ORC6, ORMDL1, ORMDL2, OS9, OSBP, OSBP2, OSBPL10, OSBPL11, OSBPL3, OSBPL5,
OSBPL6, OSBPL7, OSBPL8, OSBPL9, OSCAR, OSCP1, OSER1, OSER1-DT, OSGEP, OSGEPL1, OSGEPL1-AS1, OSGIN1, OSGIN2, OSMR, OSR2, OSTCP1, OTOG, OTOR, OTOS, OTUB1, OTUB2, OTUD1, OTUD3, OTUD4, OTUD5,
OTUD6B, OTUD6B-AS1, OTUD7B, OTULINL, OVCA2, OVOL1-AS1, OVOL2, OVOS2P, OXA1L, OXA1L-DT, OXCT1, OXLD1, OXNAD1, OXR1, OXSM, OXSR1, P2RX3, P2RX4, P2RX5, P2RX6, P2RY1, P2RY6, P3H1, P3H2, P3H2-AS1,
P3H3, P3H4, P4HA1, P4HB, PA2G4, PAAF1, PABIR1, PABIR2, PABIR3, PABPC1, PABPC1L, PABPC4, PABPC4L, PABPN1, PACC1, PACRG, PACRG-AS1, PACRGL, PACS1, PACSIN1, PACSIN2, PADI4, PAEP, PAF1, PAFAH1B1,
PAFAH1B2, PAFAH1B3, PAFAH2, PAGR1, PAICS, PAIP2, PAIP2B, PAK1, PAK1IP1, PAK2, PAK4, PALB2, PALD1, PALLD, PALMD, PALS1, PALS2, PAM, PAM16, PAMR1, PAN2, PANK1, PANK1-AS1, PANK2, PANK3,
PANX1, PAPLN, PAPOLA, PAPOLG, PAPSS1, PAPSS2, PAQR3, PAQR5, PAQR5-DT, PAQR8, PAQR9-AS1, PARAIL, PARD3, PARD3B, PARD6A, PARD6B, PARD6G, PARD6G-AS1, PARGP1, PARK7, PARL, PARLP1, PARM1, PARN, PARP1,
PARP10, PARP11, PARP12, PARP14, PARP2, PARP3, PARP6, PARP8, PARP9, PARPBP, PARS2, PART1, PARVA, PARVB, PARVG, PATJ, PATL1, PATL1-DT, PATL2, PATZ1, PAWR, PAX6, PAX9, PAXBP1, PBDC1,
PBK, PBLD, PBRM1, PBX1, PBX1-AS1, PBX2, PBX3, PBX4, PC, PCAT19, PCAT7, PCBD2, PCBP1, PCBP1-AS1, PCBP2, PCBP3, PCCA, PCDH1, PCDH10, PCDH10-DT, PCDH9, PCDHA10, PCDHA4, PCDHAC1, PCDHAC2,
PCDHB1, PCDHB11, PCDHB2, PCDHB3, PCDHB9, PCDHGA11, PCDHGA3, PCDHGB5, PCDHGC3, PCDHGC4, PCDHGC5, PCED1B, PCED1B-AS1, PCF11, PCGF1, PCGF2, PCGF3, PCGF3-AS1, PCGF6, PCID2, PCIF1, PCK2, PCLAF, PCLO, PCM1,
PCMTD1, PCMTD2, PCNA, PCNAP4, PCNP, PCNX1, PCNX2, PCNX3, PCNX4, PCNX4-DT, PCOLCE, PCOTH, PCP4, PCSK1, PCSK1N, PCSK2, PCSK4, PCSK5, PCSK7, PCTP, PCYOX1, PCYOX1L, PCYT1A, PDAP1, PDCD10,
PDCD11, PDCD1LG2, PDCD2, PDCD6, PDCD6IP, PDCD6IP-DT, PDCD6IPP1, PDCD6IPP2, PDCD7, PDCL, PDCL3, PDCL3P6, PDE11A, PDE1C, PDE2A, PDE3B, PDE4A, PDE4B, PDE4C, PDE4D, PDE4D-AS1, PDE4DIPP6, PDE5A, PDE6B, PDE6D,
PDE7A, PDE7B, PDE7B-AS1, PDE8A, PDE9A, PDF, PDGFB, PDGFRA, PDHA1, PDHB, PDIA3, PDIA4, PDIA5, PDIA6, PDIK1L, PDK1, PDK2, PDK3, PDK4, PDLIM1, PDLIM2, PDLIM4, PDLIM5, PDLIM7, PDP1,
PDRG1, PDS5A, PDS5B, PDSS1, PDSS2, PDXDC1, PDXDC2P, PDXDC2P-NPIPB14P, PDXK, PDXP, PDXP-DT, PDYN-AS1, PDZD2, PDZRN3, PDZRN3-AS1, PDZRN4, PEA15, PEAK1, PEAR1, PEBP1, PEBP4, PEBP4-AS1, PECAM1, PECR, PEF1,
PELI1, PELI2, PELI3, PELO, PELP1, PELP1-DT, PEMT, PEPD, PER1, PER2, PER3, PERM1, PES1, PET100, PEX1, PEX11B, PEX11G, PEX12, PEX13, PEX14, PEX16, PEX19, PEX2, PEX26, PEX3,
PEX39, PEX5, PEX5L, PEX6, PFAS, PFDN1, PFDN5, PFDN6, PFKFB2, PFKFB4, PFKM, PFN1, PFN2, PGAM1, PGAM5, PGAP1, PGAP2, PGAP3, PGAP4, PGAP6, PGBD1, PGBD2, PGBD4, PGBD5, PGD,
PGF, PGGT1B, PGK1, PGLS, PGLS-DT, PGM1, PGM5P2, PGP, PGPEP1, PGRMC2, PGS1, PHACTR1, PHACTR2, PHACTR3, PHACTR4, PHAF1, PHAX, PHB1, PHB2, PHC2, PHC3, PHETA1, PHF1, PHF11, PHF12,
PHF13, PHF14, PHF19, PHF20, PHF20L1, PHF21A, PHF21B, PHF23, PHF3, PHF5A, PHF6, PHF7, PHF8, PHGDH, PHGR1, PHIP, PHKA1, PHKA2, PHKB, PHKG2, PHLDA1, PHLDA1-AS1, PHLDA3, PHLDB1, PHLDB2,
PHLPP1, PHLPP2, PHOSPHO1, PHOSPHO2, PHOX2A, PHPT1, PHRF1, PHTF2, PHYH, PHYHIP, PI4K2A, PI4K2B, PI4KA, PI4KB, PIAS1, PIAS3, PIAS4, PIBF1, PICALM, PICART1, PICK1, PIDD1, PIERCE2, PIEZO1, PIF1,
PIGA, PIGB, PIGBOS1, PIGC, PIGF, PIGG, PIGH, PIGK, PIGL, PIGM, PIGN, PIGO, PIGO-AS1, PIGP, PIGQ, PIGS, PIGT, PIGV, PIGW, PIGX, PIH1D1, PIH1D2, PIK3AP1, PIK3C2A, PIK3C2B,
PIK3C2G, PIK3C3, PIK3CA, PIK3CA-DT, PIK3CD, PIK3IP1, PIK3R1, PIK3R2, PIK3R3, PIK3R4, PIK3R5, PIKFYVE, PIM1, PIM2, PIM3, PIMREG, PIN1, PIN1-DT, PIN4, PINK1, PINLYP, PINX1, PIP, PIP4K2B, PIP4P1,
PIP5K1A, PIP5K1B, PIP5KL1, PIPOX, PIR, PISD, PITHD1, PITPNA-AS1, PITPNB, PITPNM1, PITPNM2, PITPNM3, PITRM1, PITX1, PITX1-AS1, PITX3, PIWIL2, PJA1, PJA2, PJVK, PKD1, PKD1L2, PKD1P6, PKD2L2, PKHD1,
PKIA, PKIB, PKIG, PKM, PKN2, PKN3, PKNOX1, PKP1, PKP2, PKP3, PKP4, PKP4-AS1, PLA2G12B, PLA2G3, PLA2G4A, PLA2G4B, PLA2G4D, PLA2G4E, PLA2G4E-AS1, PLA2G6, PLA2R1, PLAA, PLAAT3, PLAC1, PLAC8,
PLAC8L1, PLAGL2, PLAT, PLAU, PLAUR, PLBD1, PLBD1-AS1, PLBD2, PLCB1-IT1, PLCB2, PLCB4, PLCD1, PLCD3, PLCD4, PLCE1, PLCG1, PLCH1, PLCL1, PLCXD1, PLCXD2, PLCZ1, PLD1, PLD2, PLD3, PLEC,
PLEK2, PLEKHA1, PLEKHA2, PLEKHA3, PLEKHA4, PLEKHA6, PLEKHA7, PLEKHA8, PLEKHA8P1, PLEKHB1, PLEKHB2, PLEKHD1, PLEKHF2, PLEKHG1, PLEKHG2, PLEKHG3, PLEKHG4, PLEKHG4B, PLEKHG5, PLEKHG6, PLEKHG7, PLEKHH1, PLEKHH2, PLEKHH3, PLEKHJ1,
PLEKHM1, PLEKHM3, PLEKHN1, PLEKHS1, PLG, PLGRKT, PLIN2, PLIN5, PLK1, PLK2, PLK3, PLK4, PLOD2, PLP1, PLPBP, PLPP1, PLPP3, PLPP6, PLPPR5-AS1, PLRG1, PLS1, PLS3, PLSCR1, PLSCR4, PLTP,
PLXDC1, PLXNA1, PLXNA3, PLXNB1, PLXNB2, PLXNB3, PLXNC1, PLXND1, PMAIP1, PMCH, PMEL, PMEPA1, PMFBP1, PML, PMM1, PMP22, PMPCB, PMS1, PMS2, PMS2CL, PMS2P3, PMS2P4, PMVK, PNISR, PNKD,
PNKP, PNMA8B, PNN, PNO1, PNP, PNPLA2, PNPLA4, PNPLA7, PNPLA8, PNPO, PNPT1, PNRC1, PNRC1-DT, PNRC2, POC1A, POC1B-GALNT4, POC5, PODNL1, POFUT1, POFUT3, POFUT4, POGK, POGLUT1, POGLUT2, POGZ,
POLA1, POLA2, POLD1, POLD2, POLD3, POLD4, POLDIP2, POLDIP3, POLE, POLE3, POLE4, POLG, POLG-DT, POLG2, POLI, POLK, POLL, POLM, POLQ, POLR1A, POLR1B, POLR1C, POLR1E, POLR1F, POLR1G,
POLR1H, POLR1HASP, POLR2B, POLR2D, POLR2E, POLR2F-AS1, POLR2G, POLR2H, POLR2I, POLR2J4, POLR2K, POLR2M, POLR3A, POLR3B, POLR3C, POLR3D, POLR3E, POLR3F, POLR3GL, POLR3H, POLR3K, POM121, POM121C, POM121L2, POMP,
POMT1, POMT2, PON1, PON3, POP1, POP4, POP5, POP7, POPDC3, POR, POT1, POU2AF1, POU2AF3, POU2F1, POU2F2, POU2F3, POU3F1, POU4F1, POU6F2, PPA1, PPAN, PPAN-P2RY11, PPARD, PPARG, PPARGC1A,
PPARGC1B, PPAT, PPBPP2, PPCDC, PPCS, PPEF1, PPFIA1, PPFIA2, PPFIA2-AS2, PPFIA3, PPFIA4, PPFIBP1, PPFIBP2, PPHLN1, PPIA, PPIB, PPID, PPIE, PPIEL, PPIF, PPIG, PPIH, PPIL1, PPIL3, PPIP5K2,
PPL, PPM1A, PPM1AP1, PPM1B, PPM1D, PPM1E, PPM1F, PPM1G, PPM1H, PPM1J, PPM1K, PPM1K-DT, PPM1L, PPME1, PPOX, PPP1CA, PPP1CB, PPP1CC, PPP1R10, PPP1R11, PPP1R12A, PPP1R12A-AS1, PPP1R12B, PPP1R12C, PPP1R13L,
PPP1R14B, PPP1R14B-AS1, PPP1R14C, PPP1R14D, PPP1R15A, PPP1R15B, PPP1R16A, PPP1R18, PPP1R1A, PPP1R1B, PPP1R1C, PPP1R2, PPP1R21, PPP1R35, PPP1R37, PPP1R3A, PPP1R3C, PPP1R3D, PPP1R3E, PPP1R3F, PPP1R42, PPP1R8, PPP1R9A, PPP1R9B, PPP2CA,
PPP2CB, PPP2R1A, PPP2R1B, PPP2R2A, PPP2R2B, PPP2R2C, PPP2R3A, PPP2R3B, PPP2R3C, PPP2R5A, PPP2R5B, PPP2R5C, PPP2R5D, PPP2R5E, PPP3CA, PPP3CB, PPP3CB-AS1, PPP3R1, PPP4C, PPP4R1, PPP4R2, PPP4R3A, PPP4R3B, PPP4R3B-DT, PPP5D1P,
PPP6C, PPP6R1, PPP6R2, PPP6R3, PPRC1, PPT2, PPT2-EGFL8, PPTC7, PQBP1, PRADC1, PRAME, PRAME-AS, PRANCR, PRC1, PRCC, PRCP, PRDM1, PRDM10, PRDM10-DT, PRDM11, PRDM4, PRDM8, PRDX1, PRDX3, PRDX5,
PRDX6, PREB, PRECSIT, PRELID2, PRELID3A, PRELID3BP5, PRELP, PREP, PREPL, PRH1, PRH1-PRR4, PRICKLE2-AS3, PRIM2, PRIMPOL, PRKAA1, PRKAB1, PRKAB1-AS1, PRKAB2, PRKACA, PRKACB, PRKAG1, PRKAG2, PRKAR2A-AS1, PRKCB, PRKCD,
PRKCE, PRKCH, PRKCH-AS1, PRKCI, PRKCSH, PRKCZ, PRKCZ-DT, PRKD2, PRKD3, PRKD3-DT, PRKDC, PRKG1-AS1, PRKG2-AS1, PRKN, PRKRA, PRKRIP1, PRLR, PRMT1, PRMT2, PRMT2IP, PRMT3, PRMT5, PRMT5-DT, PRMT6, PRMT7,
PRMT8, PRMT9, PRNP, PRO1804, PROB1, PROCA1, PROCR, PROM1, PROM2, PRORP, PRORSD1P, PROS1, PROSER1, PROSER2, PROSER2-AS1, PROSER3, PROX1, PROX1-AS1, PRP4K, PRPF18, PRPF19, PRPF31, PRPF38A, PRPF38B, PRPF39,
PRPF39-DT, PRPF4, PRPF40A, PRPF6, PRPF8, PRPH, PRPSAP1, PRPSAP2, PRR11, PRR13, PRR14, PRR14L, PRR15, PRR15L, PRR16, PRR3, PRR36, PRR4, PRR5L, PRR7, PRRC1, PRRC2A, PRRC2B, PRRC2C, PRRG2,
PRRT1, PRRT2, PRRX1, PRSS16, PRSS22, PRSS23, PRSS27, PRSS3, PRSS30P, PRSS37, PRSS48, PRSS51, PRSS8, PRUNE2, PRXL2A, PRXL2B, PRXL2C, PSAP, PSAPL1, PSAT1, PSCA, PSD2-AS1, PSD3, PSD3-AS1, PSEN1,
PSENEN, PSG5, PSG8-AS1, PSIP1, PSMA1, PSMA2, PSMA2P3, PSMA3, PSMA3-AS1, PSMA4, PSMA5, PSMA6, PSMA7, PSMB1, PSMB10, PSMB11, PSMB3, PSMB4, PSMB5, PSMB6, PSMB7, PSMB8, PSMB9, PSMC1, PSMC2,
PSMC3, PSMC3IP, PSMC4, PSMC5, PSMC6, PSMD1, PSMD10, PSMD10P3, PSMD11, PSMD12, PSMD14, PSMD14-DT, PSMD2, PSMD3, PSMD4, PSMD5, PSMD6, PSMD6-AS1, PSMD8, PSMD9, PSME1, PSME2, PSME2P3, PSME3, PSME3IP1,
PSMF1, PSMG1, PSMG2, PSMG3, PSMG3-AS1, PSMG4, PSORS1C1, PSPC1, PSPH, PSRC1, PSTK, PTAFR, PTAR1, PTBP1, PTBP2, PTCD1, PTCD2, PTCD3, PTCH1, PTDSS1, PTDSS2, PTEN, PTER, PTGER1, PTGER4,
PTGES2, PTGES2-DT, PTGES3, PTGES3L, PTGES3L-AARSD1, PTGR1, PTGR2, PTGS2, PTH, PTH1R, PTHLH, PTK2, PTK2B, PTK6, PTK7, PTMA, PTMS, PTOV1, PTP4A1, PTP4A2, PTPA, PTPDC1, PTPN1, PTPN12, PTPN13,
PTPN14, PTPN18, PTPN2, PTPN21, PTPN22, PTPN23, PTPN4, PTPN6, PTPRB, PTPRD, PTPRE, PTPRF, PTPRG, PTPRG-AS1, PTPRH, PTPRJ, PTPRK, PTPRM, PTPRN, PTPRR, PTPRZ1, PTRH2, PTRHD1, PTS, PTTG1,
PTX3, PUF60, PUM1, PUM2, PUM3, PURA, PURB, PURG, PURPL, PUS10, PUS3, PUS7L, PUSL1, PVR, PVT1, PWP1, PWWP2A, PWWP3A, PXDNL, PXMP2, PXMP4, PXN, PXN-AS1, PXT1, PXYLP1,
PYCARD, PYCR2, PYCR3, PYGL, PYM1, PYROXD1, PYROXD2, PYURF, QPCT, QPCTL, QPRT, QRICH1, QSER1, QTGAL, QTMAN, QTRT2, R3HCC1, R3HCC1L, R3HDM1, R3HDM2, R3HDM2-DT, RAB10, RAB11A, RAB11B, RAB11B-AS1,
RAB11FIP1, RAB11FIP2, RAB11FIP5, RAB13, RAB14, RAB17, RAB17-DT, RAB1A, RAB1B, RAB21, RAB22A, RAB23, RAB25, RAB26, RAB27A, RAB28, RAB2A, RAB2B, RAB30, RAB30-DT, RAB31, RAB33A, RAB33B, RAB33B-AS1, RAB34,
RAB35, RAB36, RAB39A, RAB39B, RAB3A, RAB3B, RAB3C, RAB3D, RAB3GAP1, RAB3IP, RAB40C, RAB43, RAB4A, RAB4A-AS1, RAB4B, RAB5A, RAB5B, RAB5C, RAB5IF, RAB6A, RAB6C-AS1, RAB7A, RAB7B, RAB8A, RAB9A,
RABAC1, RABEP2, RABEPK, RABGAP1L, RABGAP1L-AS1, RABGAP1L-DT, RABGEF1, RABGGTA, RABGGTB, RABL2B, RABL3, RAC1, RAC2, RAC3, RACGAP1, RACK1, RAD1, RAD18, RAD21, RAD23A, RAD23B, RAD50, RAD51AP1, RAD51B, RAD51C,
RAD51D, RAD52, RAD54B, RAD54L, RAD9A, RAD9B, RADIL, RAET1E, RAET1E-AS1, RAET1G, RAET1K, RAF1, RAG1, RAI1, RAI14, RAI2, RALA, RALB, RALBP1, RALGAPA1, RALGAPA2, RALGAPB, RALGDS, RALGPS1, RALGPS2,
RALY, RALYL, RAMAC, RAMP1, RAN, RANBP1, RANBP10, RANBP17, RANBP2, RANBP3, RANBP3-DT, RANBP6, RANBP9, RANGAP1, RANGRF, RAP1A, RAP1GAP, RAP2A, RAP2B, RAP2C, RAP2C-AS1, RAPGEF1, RAPGEF2, RAPGEF3, RAPGEF4,
RAPGEF5, RAPGEF6, RAPH1, RARA, RARA-AS1, RARG, RARS1, RARS2, RASA1, RASA2, RASA3, RASAL1, RASAL2, RASAL2-AS1, RASGEF1B, RASGEF1C, RASGRF1, RASGRP3, RASIP1, RASSF1, RASSF1-AS1, RASSF3, RASSF3-AS1, RASSF4, RASSF5,
RASSF6, RASSF8, RASSF8-AS1, RAVER1, RAVER2, RB1CC1, RBAK, RBAK-RBAKDN, RBBP4, RBBP5, RBBP6, RBBP8, RBBP8NL, RBBP8P2, RBBP9, RBCK1, RBFOX2, RBIS, RBKS, RBL1, RBL2, RBM11P1, RBM12, RBM12B, RBM12B-DT,
RBM14, RBM14-RBM4, RBM15, RBM15-AS1, RBM15B, RBM17, RBM18, RBM19, RBM20, RBM22, RBM23, RBM24, RBM25, RBM26, RBM26-AS1, RBM27, RBM27-POU4F3, RBM28, RBM3, RBM33, RBM34, RBM39, RBM4, RBM41, RBM42,
RBM43, RBM45, RBM47, RBM48, RBM5, RBM5-AS1, RBM6, RBM7, RBM8A, RBMS2, RBMS3, RBMS3-AS2, RBMS3-AS3, RBMX, RBMXL1, RBPJ, RBPMS-AS1, RBSN, RBX1, RC3H1, RC3H1-DT, RC3H2, RCAN1, RCAN2, RCAN3,
RCC1, RCC2, RCCD1, RCE1, RCHY1, RCL1, RCN1, RCN2, RCN3, RCOR1, RCOR3, RD3, RDH10, RDH10-AS1, RDH11, RDH13, RDH14, RDH5, RDM1, RDM1P5, RDUR, RDX, RECQL, RECQL4, RECQL5,
REEP1, REEP3, REEP6, RELA, RELCH, RELL1, RELL2, RELN, RELT, REM2, REN, RENBP, REPIN1, REPS1, RER1, RERE, RERG, RERGL, RESF1, RETNLB, RETREG1-AS1, RETREG2, RETSAT, REV1, REV3L,
REXO1, REXO2, REXO4, REXO5, RFC1, RFC2, RFC3, RFC5, RFFL, RFK, RFKP2, RFPL2, RFT1, RFTN1, RFWD3, RFX1, RFX2, RFX2-AS1, RFX3, RFX4, RFX5, RFXANK, RGL1, RGL2, RGL3,
RGMB, RGMB-AS1, RGS10, RGS14, RGS16, RGS17, RGS2, RGS20, RGS22, RGS3, RGS4, RGS5, RGS8, RGS9, RGS9BP, RHBDD1, RHBDD2, RHBDD3, RHBDF1, RHCE, RHEB, RHEBL1, RHEX, RHOA, RHOB,
RHOBTB1, RHOBTB2, RHOBTB3, RHOC, RHOF, RHOG, RHOH, RHOJ, RHOQ, RHOT1, RHOT2, RHOV, RHOXF1-AS1, RHPN1, RHPN1-AS1, RIBC1, RIBC2, RIC8A, RIC8B, RIDA, RIF1, RIGI, RIIAD1, RILP, RILPL1,
RIMKLB, RIMOC1, RIMS1, RIMS2, RIN1, RIN2, RINL, RINT1, RIOK1, RIOK2, RIOX1, RIOX2, RIPK1, RIPK2, RIPK3, RIPK4, RIPOR2, RIPOR3, RIT1, RITA1, RLF, RLIM, RMC1, RMDN1, RMDN2,
RMDN3, RMI1, RMI2, RMND1, RMND5B, RMP24, RMP64, RMRP, RMST, RN7SK, RN7SKP10, RN7SKP106, RN7SKP11, RN7SKP110, RN7SKP119, RN7SKP129, RN7SKP134, RN7SKP16, RN7SKP175, RN7SKP179, RN7SKP190, RN7SKP192, RN7SKP193, RN7SKP2, RN7SKP223,
RN7SKP241, RN7SKP265, RN7SKP276, RN7SKP297, RN7SKP50, RN7SKP6, RN7SKP62, RN7SKP92, RN7SL1, RN7SL116P, RN7SL121P, RN7SL169P, RN7SL2, RN7SL20P, RN7SL211P, RN7SL218P, RN7SL250P, RN7SL26P, RN7SL275P, RN7SL284P, RN7SL299P, RN7SL3, RN7SL30P, RN7SL346P, RN7SL353P,
RN7SL371P, RN7SL37P, RN7SL415P, RN7SL417P, RN7SL418P, RN7SL41P, RN7SL434P, RN7SL446P, RN7SL45P, RN7SL468P, RN7SL473P, RN7SL518P, RN7SL521P, RN7SL525P, RN7SL552P, RN7SL556P, RN7SL563P, RN7SL564P, RN7SL570P, RN7SL592P, RN7SL600P, RN7SL635P, RN7SL670P, RN7SL672P, RN7SL681P,
RN7SL684P, RN7SL688P, RN7SL698P, RN7SL736P, RN7SL738P, RN7SL774P, RN7SL784P, RN7SL802P, RN7SL804P, RN7SL813P, RN7SL815P, RN7SL824P, RNA5SP122, RNA5SP146, RNA5SP150, RNA5SP152, RNA5SP155, RNA5SP204, RNA5SP21, RNA5SP23, RNA5SP291, RNA5SP304, RNA5SP320, RNA5SP354, RNA5SP40,
RNA5SP429, RNA5SP44, RNA5SP442, RNA5SP456, RNA5SP46, RNA5SP492, RNA5SP493, RNA5SP507, RNA5SP89, RNASE1, RNASE11, RNASE4, RNASEH1, RNASEH1-DT, RNASEH2B, RNASEH2C, RNASEK-C17orf49, RND1, RND2, RND3, RNF10, RNF103, RNF103-CHMP3, RNF11, RNF111,
RNF113A, RNF114, RNF115, RNF121, RNF123, RNF125, RNF128, RNF13, RNF130, RNF135, RNF138, RNF139, RNF139-DT, RNF14, RNF141, RNF144B, RNF145, RNF150, RNF157, RNF157-AS1, RNF167, RNF168, RNF169, RNF170, RNF181,
RNF182, RNF183, RNF185, RNF186, RNF187, RNF19A, RNF19B, RNF2, RNF20, RNF207, RNF212, RNF213-AS1, RNF214, RNF215, RNF216, RNF216P1, RNF217, RNF220, RNF222, RNF225, RNF227, RNF26, RNF31, RNF32-DT, RNF38,
RNF39, RNF4, RNF40, RNF41, RNF43, RNF44, RNF5, RNF6, RNF7, RNF8, RNFT1, RNFT1-DT, RNFT2, RNGTT, RNH1, RNLS, RNMT, RNPC3, RNPC3-DT, RNPEP, RNPEPL1, RNPS1, RNU1-1, RNU1-108P, RNU1-134P,
RNU1-2, RNU1-38P, RNU1-83P, RNU1-8P, RNU11, RNU11-5P, RNU12, RNU2-17P, RNU2-19P, RNU2-33P, RNU2-37P, RNU2-63P, RNU4-1, RNU4-18P, RNU4-2, RNU4-29P, RNU4-40P, RNU4-41P, RNU4-87P, RNU4ATAC, RNU5A-1, RNU5A-8P, RNU5B-1, RNU5D-1, RNU5E-1,
RNU5E-4P, RNU5E-6P, RNU5F-1, RNU5F-8P, RNU6-1, RNU6-1003P, RNU6-1021P, RNU6-1039P, RNU6-1067P, RNU6-1106P, RNU6-1148P, RNU6-1160P, RNU6-1161P, RNU6-1201P, RNU6-1231P, RNU6-1234P, RNU6-1236P, RNU6-1248P, RNU6-1250P, RNU6-1272P, RNU6-1276P, RNU6-1300P, RNU6-1309P, RNU6-1327P, RNU6-1338P,
RNU6-170P, RNU6-174P, RNU6-195P, RNU6-2, RNU6-205P, RNU6-263P, RNU6-268P, RNU6-307P, RNU6-316P, RNU6-369P, RNU6-380P, RNU6-398P, RNU6-40P, RNU6-410P, RNU6-411P, RNU6-433P, RNU6-436P, RNU6-450P, RNU6-470P, RNU6-501P, RNU6-531P, RNU6-559P, RNU6-563P, RNU6-564P, RNU6-601P,
RNU6-658P, RNU6-678P, RNU6-692P, RNU6-7, RNU6-740P, RNU6-75P, RNU6-784P, RNU6-793P, RNU6-8, RNU6-821P, RNU6-831P, RNU6-837P, RNU6-844P, RNU6-853P, RNU6-87P, RNU6-883P, RNU6-893P, RNU6-89P, RNU6-9, RNU6-90P, RNU6-919P, RNU6-920P, RNU6-925P, RNU6-928P, RNU6-92P,
RNU6-951P, RNU6-970P, RNU6-992P, RNU6-993P, RNU6ATAC, RNU6ATAC11P, RNU6ATAC32P, RNU6ATAC38P, RNU6ATAC39P, RNU7-1, RNU7-115P, RNU7-128P, RNU7-140P, RNU7-195P, RNU7-26P, RNU7-27P, RNU7-35P, RNU7-54P, RNU7-74P, RNU7-79P, RNU7-80P, RNU7-84P, RNU7-90P, RNVU1-1, RNVU1-19,
RNVU1-2, RNVU1-21, RNVU1-22, RNVU1-24, RNVU1-27, RNVU1-28, RNVU1-2A, RNVU1-3, RNVU1-31, RNVU1-34, RNVU1-6, RNY1, RNY1P10, RNY1P11, RNY3, RNY3P16, RNY4, RO60, ROBO1, ROBO3, ROBO4, ROGDI, ROR1, ROR1-AS1, ROR2,
RORA-AS1, RORC, ROS1, RP1, RP1L1, RP2, RP9P, RPA2, RPA3, RPAIN, RPAP1, RPAP2, RPAP3, RPE, RPF1, RPF2, RPGR, RPGRIP1, RPGRIP1L, RPH3AL, RPIA, RPL10, RPL10A, RPL10P3, RPL11,
RPL12, RPL13, RPL13A, RPL13AP17, RPL13P5, RPL14P3, RPL15, RPL15P11, RPL17, RPL17-C18orf32, RPL17P1, RPL17P22, RPL17P3, RPL17P36, RPL18, RPL18A, RPL18P4, RPL19, RPL19P3, RPL21, RPL21P18, RPL21P25, RPL21P92, RPL22, RPL22L1,
RPL23, RPL23A, RPL23AP23, RPL23AP55, RPL23AP77, RPL23AP79, RPL23AP8, RPL23AP82, RPL24, RPL26, RPL26L1, RPL26L1-AS1, RPL26P8, RPL27, RPL27A, RPL27P4, RPL28, RPL29, RPL3, RPL30, RPL31, RPL31P25, RPL31P8, RPL32P27, RPL32P3,
RPL34, RPL34-DT, RPL35, RPL35A, RPL36, RPL36A, RPL36A-HNRNPH2, RPL36AL, RPL36AP14, RPL36AP21, RPL36AP34, RPL37, RPL37A, RPL37A-DT, RPL37P25, RPL38, RPL39, RPL39L, RPL3P13, RPL4, RPL41, RPL4P3, RPL5, RPL5P16, RPL5P24,
RPL5P28, RPL5P7, RPL6, RPL6P17, RPL6P24, RPL7, RPL7A, RPL7AP54, RPL7AP60, RPL7AP8, RPL7AP80, RPL7AP82, RPL7L1, RPL7L1P8, RPL7P16, RPL7P18, RPL7P25, RPL7P29, RPL7P30, RPL7P49, RPL8, RPL8P5, RPL9, RPL9P12, RPL9P19,
RPLP0, RPLP0P10, RPLP0P2, RPLP1, RPLP2, RPN1, RPN2, RPP14, RPP21, RPP38-DT, RPP40, RPPH1, RPRD1A, RPRD1B, RPRD2, RPRM, RPS11, RPS11P4, RPS12, RPS13, RPS13P4, RPS13P8, RPS14, RPS14P6, RPS15,
RPS15A, RPS15AP23, RPS16, RPS16P4, RPS17, RPS17P7, RPS18, RPS18P1, RPS18P10, RPS19, RPS19BP1, RPS2, RPS20, RPS20P23, RPS20P25, RPS20P28, RPS20P31, RPS20P33, RPS23, RPS24, RPS25, RPS26, RPS26P21, RPS26P45, RPS27,
RPS27A, RPS27L, RPS28, RPS28P5, RPS29, RPS29P20, RPS2P1, RPS2P34, RPS2P37, RPS2P46, RPS3, RPS3A, RPS3AP20, RPS4X, RPS4XP12, RPS4XP16, RPS4XP18, RPS5, RPS5P4, RPS5P5, RPS6, RPS6KA1, RPS6KA2, RPS6KA3, RPS6KA5,
RPS6KA6, RPS6KB2, RPS6KC1, RPS6KL1, RPS6P3, RPS6P8, RPS7, RPS9, RPSAP31, RPSAP52, RPSAP54, RPTOR, RPUSD2, RPUSD3, RPUSD4, RRAD, RRAGA, RRAGB, RRAGC, RRAGC-DT, RRAS, RRAS2, RRBP1, RREB1, RRM1,
RRM2B, RRN3, RRN3P1, RRP12, RRP15, RRP36, RRP7BP, RRP8, RRP9, RRS1, RRS1-DT, RSAD1, RSAD2, RSBN1, RSBN1L, RSF1, RSL1D1, RSL24D1, RSPH1, RSPH1-DT, RSPH14, RSPH3, RSPH4A, RSPRY1, RSRC1,
RSRC2, RSRP1, RSU1, RTCA, RTCB, RTEL1, RTEL1-TNFRSF6B, RTF1, RTF2, RTL10, RTL5, RTL8A, RTL8C, RTL9, RTN1, RTN3, RTN4, RTN4R, RTN4RL1, RTRAF, RTTN, RUBCN, RUBCNL, RUFY1, RUFY3,
RUMY1, RUMY2, RUMY4, RUNDC1, RUNDC3A, RUNX1T1, RUNX2, RUSC1, RUSC1-AS1, RUSC2, RUVBL1, RUVBL1-AS1, RUVBL2, RWDD1, RWDD4, RXFP1, RXFP4, RXRB, RXYLT1, RYK, RYR2, S100A1, S100A10, S100A11, S100A13,
S100A14, S100A16, S100A2, S100A3, S100A4, S100A5, S100A6, S100A9, S100P, S100PBP, S1PR2, S1PR4, SAAL1, SAC3D1, SACK1A, SACK1D, SACK1E, SACK1G, SACM1L, SAE1, SALL2, SALL3, SAMD12, SAMD13, SAMD14,
SAMD15, SAMD4A, SAMD4B, SAMD8, SAMD9, SAMHD1, SAMM50, SAMTOR, SANBR, SAP130, SAP18, SAP30, SAP30-DT, SAP30BP, SAP30BP-AS1, SAPCD2, SAR1A, SARDH, SARM1, SARNP, SARS1, SARS2, SART1, SART3, SASS6,
SAT1, SAT1-DT, SAT2, SATB1, SATB2, SAV1, SAXO1, SAXO2, SAXO5, SAXO6, SBDS, SBDSP1, SBF1, SBK1, SBNO1, SBNO1-AS1, SBNO2, SBSN, SBSPON, SC5D, SCAANT1, SCAF1, SCAF11, SCAF4, SCAF8,
SCAI, SCAMP1, SCAMP2, SCAMP3, SCAMP4, SCAMP5, SCAND1, SCAND3, SCAND3-AS1, SCAP, SCAPER, SCARA5, SCARB1, SCARB2, SCARF1, SCARNA13, SCARNA16, SCARNA2, SCAT1, SCAT8, SCCPDH, SCEL, SCFD1, SCFD2, SCG3,
SCG5, SCGB2A1, SCGB3A2, SCHIP1, SCIN, SCIRT, SCLT1, SCLY, SCMH1, SCMH1-DT, SCN2A, SCN3A, SCN4A, SCN4B, SCN7A, SCN8A, SCN9A, SCNN1A, SCNN1B, SCNN1D, SCO1, SCO2, SCOC, SCP2, SCRIB,
SCRN1, SCRN3, SCYL1, SCYL3, SDAD1, SDAD1P1, SDC1, SDC2, SDC3, SDCBP, SDCBP2, SDCBP2-AS1, SDCCAG8, SDE2, SDF2, SDF2L1, SDHA, SDHAF2, SDHAF3, SDHAP2, SDHB, SDHC, SDHD, SDK1, SDK1-AS1,
SDR16C5, SDR16C6P, SDR39U1, SDR42E1, SDSL, SEC11A, SEC11C, SEC13, SEC14L1, SEC14L2, SEC14L5, SEC1P, SEC22A, SEC22B, SEC22C, SEC23A, SEC23A-AS1, SEC23B, SEC23IP, SEC24A, SEC24C, SEC31A, SEC31B, SEC61B, SEC61G,
SEC61G-DT, SEC62, SEC63, SECISBP2, SECISBP2L, SEH1L, SEL1L, SEL1L3, SELENBP1, SELENOF, SELENOH, SELENOI, SELENOK, SELENOM, SELENOP, SELENOT, SELL, SELPLG, SEM1, SEMA3A, SEMA3B, SEMA3C, SEMA3E, SEMA3F, SEMA3G,
SEMA4A, SEMA4B, SEMA4C, SEMA4D, SEMA4F, SEMA5B, SEMA6A, SEMA6A-AS1, SEMA6C, SENCR, SENP1, SENP2, SENP3, SENP7, SENP8, SEPHS1, SEPSECS, SEPTIN1, SEPTIN10, SEPTIN11, SEPTIN2, SEPTIN2P1, SEPTIN4-AS1, SEPTIN6, SEPTIN7,
SEPTIN7-DT, SEPTIN7P1, SEPTIN7P13, SEPTIN7P2, SEPTIN7P9, SEPTIN9, SERAC1, SERBP1, SERF2, SERHL2, SERINC1, SERINC4, SERP1, SERPINA1, SERPINA13P, SERPINB1, SERPINB5, SERPINB6, SERPINB7, SERPINB8, SERPINC1, SERPIND1, SERPINF1, SERPINH1, SERPINI1,
SERTAD1, SERTAD2, SERTAD3, SERTAD3-AS1, SERTAD4, SESN1, SESN2, SESN3, SET, SETD3, SETD4, SETD5, SETDB1, SETDB2, SETMAR, SETP11, SEZ6, SEZ6L, SEZ6L2, SF1, SF3A2, SF3A3, SF3B1, SF3B2, SF3B3,
SF3B4, SF3B5, SF3B6, SFI1, SFN, SFPQ, SFR1, SFSWAP, SFT2D3, SFTA1P, SFTA2, SFTA3, SFTPA1, SFTPA2, SFTPB, SFTPD, SFXN2, SFXN4, SFXN5, SGCB, SGCZ, SGF29, SGIP1, SGK1, SGK2,
SGK3, SGMS1, SGMS2, SGO2, SGPL1, SGPP2, SGSM1, SGSM2, SGSM3, SGTA, SH2B1, SH2B2, SH2B3, SH2D3A, SH2D3C, SH2D4A, SH2D5, SH2D6, SH3BGRL, SH3BGRL2, SH3BGRL3, SH3BP1, SH3BP2, SH3BP4, SH3BP5,
SH3BP5-AS1, SH3BP5L, SH3D19, SH3GL1, SH3GL2, SH3GLB1, SH3KBP1, SH3PXD2A, SH3PXD2A-AS1, SH3PXD2B, SH3RF1, SH3RF2, SH3TC1, SH3TC2, SH3TC2-DT, SH3YL1, SHANK1, SHANK2, SHANK2-AS3, SHARPIN, SHB, SHBG, SHC1, SHC2, SHC4,
SHCBP1, SHH, SHISA4, SHISA5, SHKBP1, SHLD1, SHLD3, SHMT1, SHOC1, SHOC2, SHPK, SHPRH, SHQ1, SHROOM2, SHROOM3, SHROOM4, SHTN1, SIAE, SIAH1, SIAH2, SIDT1, SIDT2, SIGIRR, SIGLEC15, SIGMAR1,
SIK2, SIK3, SIL1, SIN3A, SIN3B, SINHCAF, SIPA1, SIPA1L1, SIPA1L1-AS1, SIPA1L3, SIRAL1, SIRAL2, SIRPA, SIRT1, SIRT2, SIRT4, SIRT5, SIRT6, SIRT7, SIVA1, SIX1, SIX2, SIX4, SIX5, SKA1,
SKA2, SKA3, SKAP2, SKI, SKIC2, SKIC8, SKIDA1, SKIL, SKOR1-AS1, SKOR2, SKP1, SKP1P4, SKP2, SLAIN1, SLAIN2, SLAMF7, SLAMF8, SLC10A3, SLC10A4, SLC10A7, SLC11A2, SLC12A2, SLC12A2-DT, SLC12A4, SLC12A6
